microRNA set: TSEN34
Species: Homo sapiens
Database: miEAA, NPInter mature

microRNAs (7):
hsa-miR-143-3p, hsa-miR-193b-3p, hsa-miR-31-5p, hsa-miR-378i, hsa-miR-551a, hsa-miR-551b-5p, hsa-miR-6088
